# PLAGL2 (PLAG1 like zinc finger 2)

Organism: Homo sapiens
Source: ChEA3 tissue library, lymphatic
Content: genes co-expressed with the factor in samples of this tissue

Co-expressed genes (300):
B4GALT1, GATAD2B, PATL1, NUP153, NCOA6, RNMT, HIVEP1, DCAKD, TAB2, SLC2A1, ZNF398, OTUD4, PRDM2, DNAJC19P5, RFX7, IGLJ3, ZHX2, KAT6A, PKNOX1, IGKV3D-7, MAPK1IP1L, SIN3A, SETD5, PRRC2C, FBXL20,
HK2, HLA-U, CTD-2010I16.1, RP11-603J24.9, LARP4B, TICAM1, CCNI, IGKV3-20, SCGB3A2, ISG20L2, GABRP, KMT2A, IGKV1-6, SERTAD2, TRAJ35, AC074338.4, CTCFL, SP1, NUCLEOLIN, DSC1, TRBV24-1, CASP2, BRAF, RP11-113K21.1, RP1-128O3.5,
TMEM41A, PROSER3, KLK11, CTD-2613O8.1, KPNA1, RP11-14I17.1, LAGE3P1, REL, IL1RN, SPATA32, CD44, SMG7, RP11-347J14.4, PHACTR2P1, TRAV38-2DV8, LRRK1, CSNK2A2, LY9, PRKCI, NDE1, CXCL5, CNOT1, TRAJ32, AC131263.1, VN1R83P,
SETD2, SNX27, HIVEP2, FPR3, RPL36AP33, IGHV6-1, EFCAB14, IGHJ3, SPEN, ETV3, ZBTB43, AMD1P3, IGKJ4, NEFM, EREG, ATXN7, NECTIN4-AS1, BLOC1S5-TXNDC5, JARID2, RP11-349G13.1, IGKV3OR2-268, ATP5MFP6, RP11-62J1.3, RP11-392O18.2, ANGPTL7,
TRPV3, MRPL53P1, PRICKLE3, SMAD3, N4BP1, RP11-162G10.1, STAU1, PPTC7, M1AP, ZNF134, UBE2R2, EP300, AC069542.1, KLK10, TPM3P7, IGKV7-3, ZNF574, RP11-17P16.2, OR7A5, RPL23AP55, BCORL1, DAPL1, IGBP1P1, MTCO1P6, POM121C,
RAD51AP1P1, HHLA1, REST, EZR, ZMYND19P1, ATXN3, RNF38, TRBV7-5, ERC1, WNK1, AKAP11, RP11-330M2.3, CLEC5A, SLC9A6, RPL7P17, NDUFB4P3, RP11-173A6.2, RP11-382D8.3, SCAF4, BCOR, GORASP2, KLHL8, COX6B1P5, ZNF609, GNA13,
RP11-330L19.2, RPL21P136, NIPA2, AC008759.1, DCLK3, TP53BP2, MTCO3P23, LARP1, ZMYM3, SMARCC1, RPS15AP16, TBC1D25, KMT2C, CD55, TRAV12-1, ESR1, TNFSF15, ARB2BP, DDI2, RP11-537I16.2, CBL, GJB7, CDC73, CCL28, PABPC1,
RP11-365D9.1, CLASP1, MTND5P25, RP11-269G24.7, ATP5PBP1, QRICH1, TRBV18, CYP2F2P, ARID5B, KCNJ9, RP11-769N21.2, ZSWIM6, KRT8P23, TAF3, AC073476.1, PLET1, RP11-677N16.1, MTCO3P44, AL590762.10, AC004824.1, AC004824.2, ZNF507, FMO8P, WDR44, RP11-568G11.5,
IGHV5-78, XPR1, PPP1R10, RP11-55K22.2, RP11-662B19.1, RPL12P21, RP3-425P12.4, FCF1P7, HMGXB4, HECW1, SNRPCP4, TACR1, RP11-101B14.4, TRAV8-1, POLHP1, SEC24B, KLK7, BAZ1A, ANKRD31, POGZ, ZBTB34, SMCR8, RPS6KB1, DPRXP4, RP11-1113L8.6,
SLC10A2, SENP1, CDYL, FGFBP3, MIEF1, BOLA2P2, KDM3A, RPL13P4, AL022345.7, ZPLD1, SMR3B, VN1R65P, FNDC7, OR4D10, AP000936.1, IL1B, KLF3, BNIP5, CR1L, MTND5P33, ANKRD30BP1, CTB-179I1.2, CLEC4GP1, RP1-261D10.1, LRRTM1,
RP4-800M22.2, CTD-2339M3.1, COX6CP17, RP11-820K3.4, RP11-611O2.2, SGPP2, RPS27P16, RP3-366N23.4, AFTPH, PRDM4, DPEP3, CDC42SE2, CRNKL1, HNRNPA1P35, MED13, ZNF775, RP11-101B14.1, ACBD5, HMGB1P20, MARK2P9, IGKV1-12, AC125238.2, DMBX1, RP11-64D22.5, RP11-231P20.6,
PHF3, MTND2P19, RP11-1060J15.3, CDCA4P1, CEACAMP3, ANKRD17, CCL7, ZNF571, TMEM39A, CTD-2501B8.1, G3BP2, RP11-112L18.1, ADA2, GNAS, SCAMP2, BRPF3, BAZ1B, KIF2A, BACH2, KPNA4, SMIM17, REDIC1, ATXN7L1, WDCP, PRUNE1
